BL1491 (NIPBL)
Homo sapiens, Harmonizome dataset NURSA Protein Complexes

Set type: protein complex
Association: protein-protein complex associations by identification of protein in complex recovered using IP-MS
Measurement: protein complex by immuno-precipitation followed by mass spectrometry

Genes (57):
- DCD (dermcidin)
- EXOSC10 (exosome component 10)
- NPM1 (nucleophosmin 1)
- TARDBP (TAR DNA binding protein)
- CPD (carboxypeptidase D)
- NACC1 (nucleus accumbens associated 1)
- RPL12 (ribosomal protein L12)
- TRIP13 (thyroid hormone receptor interactor 13)
- EIF4A2 (eukaryotic translation initiation factor 4A2)
- FLNA (filamin A)
- CRNKL1 (crooked neck pre-mRNA splicing factor 1)
- PTBP1 (polypyrimidine tract binding protein 1)
- HNRNPK (heterogeneous nuclear ribonucleoprotein K)
- RBBP7 (RB binding protein 7, chromatin remodeling factor)
- RPS19 (ribosomal protein S19)
- PCBP1 (poly(rC) binding protein 1)
- MYH9 (myosin heavy chain 9)
- EPX (eosinophil peroxidase)
- FUBP3 (far upstream element binding protein 3)
- EEF1A1 (eukaryotic translation elongation factor 1 alpha 1)
- ITPK1 (inositol-tetrakisphosphate 1-kinase)
- TUBB6 (tubulin beta 6 class V)
- VIM (vimentin)
- RPLP0 (ribosomal protein lateral stalk subunit P0)
- TUBB (tubulin beta class I)
- MAD1L1 (mitotic arrest deficient 1 like 1)
- TOP2A (DNA topoisomerase II alpha)
- ENTPD5 (ectonucleoside triphosphate diphosphohydrolase 5)
- NUMA1 (nuclear mitotic apparatus protein 1)
- HSP90AB1 (heat shock protein 90 alpha family class B member 1)
- TUBA3E (tubulin alpha 3e)
- GAPDH (glyceraldehyde-3-phosphate dehydrogenase)
- HSPA5 (heat shock protein family A (Hsp70) member 5)
- DNM1L (dynamin 1L)
- LMNA (lamin A/C)
- RPS4Y2 (ribosomal protein S4 Y-linked 2)
- TUBB4B (tubulin beta 4B class IVb)
- HSPA8 (heat shock protein family A (Hsp70) member 8)
- IGSF10 (immunoglobulin superfamily member 10)
- TUBA1C (tubulin alpha 1c)
- DDX39A (DExD-box helicase 39A)
- RPL11 (ribosomal protein L11)
- HSPA1B (heat shock protein family A (Hsp70) member 1B)
- EXOSC4 (exosome component 4)
- RPL22 (ribosomal protein L22)
- PCBP2 (poly(rC) binding protein 2)
- HOMER2 (homer scaffold protein 2)
- HECTD3 (HECT domain E3 ubiquitin protein ligase 3)
- AHNAK (AHNAK nucleoprotein)
- MATR3 (matrin 3)
- HSPA6 (heat shock protein family A (Hsp70) member 6)
- LOC344382 (serine/threonine kinase receptor associated protein pseudogene)
- TUBB2A (tubulin beta 2A class IIa)
- DDX17 (DEAD-box helicase 17)
- NUCLEOLIN (nucleolin multifunctional protein)
- TMEM230 (transmembrane protein 230)
- HSPA2 (heat shock protein family A (Hsp70) member 2)
